Gene list: potassium:chloride symporter activity (GO:0015379)
Species: Danio rerio
Database: FishEnrichr library GO Molecular Function 2018
Set type: genes annotated to a Gene Ontology molecular function

Genes (13):
- si:cabz01090193
- si:cabz01102082
- slc12a1 (solute carrier family 12 member 1)
- slc12a10
- slc12a2 (solute carrier family 12 member 2)
- slc12a3 (solute carrier family 12 member 3)
- slc12a4 (solute carrier family 12 member 4)
- slc12a5b (solute carrier family 12 member 5b)
- slc12a7a (solute carrier family 12 member 7a)
- slc12a7b (solute carrier family 12 member 7b)
- slc12a8 (solute carrier family 12 member 8)
- slc12a9 (solute carrier family 12 member 9)
- zgc:153039 (zgc:153039)
